# aminophospholipid transport

Organism: Rattus norvegicus
Source: Gene Ontology annotations
Aspect: biological process
Evidence codes: IEA electronic annotation; ISO sequence orthology

The directed movement of aminophospholipids into, out of or within a cell, or between cells, by means of some agent such as a transporter or pore. Aminophospholipids contain phosphoric acid as a mono- or diester and an amino (NH2) group.

Genes annotated directly (4):
- Cdc50a (cell division cycle 50 P4-ATPase accessory subunit A): involved in, ISO
- Cdc50b (cell division cycle 50 P4-ATPase accessory subunit B): involved in, IEA; ISO
- Scarb2 (scavenger receptor class B, member 2): involved in, ISO
- Atp8b1 (ATPase phospholipid transporting 8B1): involved in, ISO

Further genes annotated to more specific terms (4):
Atp11a Atp11c Atp8a1 Atp8a2

Identifier: GO:0015917
Parent terms: is a phospholipid transport; is a nitrogen compound transport
Child terms with annotated genes: aminophospholipid translocation (7)
